Agkistrodon contortrix contortrix: curated Gene Ontology annotations
Source: UniProt-GOA
Evidence codes: EXP inferred from experiment; IDA direct assay; ISS sequence or structural similarity; TAS traceable author statement

cell adhesion (biological process, GO:0007155)
- Q805F7 (Disintegrin acostatin-alpha): involved in, TAS PMID:12450389

negative regulation of blood coagulation (biological process, GO:0030195)
- Q805F7: involved in, IDA PMID:12450389

extracellular region (cellular component, GO:0005576)
- B8QCG6 (Venom nerve growth factor): located in, EXP PMID:21801740
- Q9IAB0 (Zinc metalloproteinase/disintegrin): located in, EXP PMID:10700384
- P28891 (Snake venom metalloproteinase fibrolase): located in, EXP PMID:1898066; located in, EXP PMID:1304358

mitochondrial inner membrane (cellular component, GO:0005743)
- MT-CYB (Cytochrome b): located in, ISS
